GO term: purine ribonucleotide biosynthetic process
Species: Canis lupus familiaris
Database: Gene Ontology annotations
Description: The chemical reactions and pathways resulting in the formation of a purine ribonucleotide, a compound consisting of ribonucleoside (a purine base linked to a ribose sugar) esterified with a phosphate group at either the 3' or 5'-hydroxyl group of the sugar.
Identifier: GO:0009152
Synonyms: purine ribonucleotide anabolism; purine ribonucleotide biosynthesis; purine ribonucleotide formation; purine ribonucleotide synthesis
Parent terms: is a purine nucleotide biosynthetic process; is a purine ribonucleotide metabolic process; is a ribonucleotide biosynthetic process
Child terms with annotated genes: AMP biosynthetic process (11); cAMP biosynthetic process (10); ADP biosynthetic process (6); GMP biosynthetic process (12); cGMP biosynthetic process (14); GTP biosynthetic process (15); IMP biosynthetic process (14); ATP biosynthetic process (71); ITP biosynthetic process (1); GDP biosynthetic process (1); 3'-phosphoadenosine 5'-phosphosulfate biosynthetic process (2); XMP biosynthetic process (6); purine ribonucleotide salvage (11)
Aspect: biological process
Evidence codes: IEA electronic annotation

Genes annotated directly (1):
- ADSL (adenylosuccinate lyase): involved in, IEA

Further genes annotated to more specific terms (137):
- A0A8I3NAZ1
- A0A8I3NBQ2
- A0A8I3NMI0
- A0A8I3P7K9
- A0A8I3MB71
- TGFB1 (transforming growth factor beta 1)
- NME6 (NME/NM23 nucleoside diphosphate kinase 6)
- LOC102151856 (ATP synthase subunit f, mitochondrial)
- ATP5F1D (ATP synthase F1 subunit delta)
- A0A8I3Q3T4
- A0A8I3NY31
- ADCY3 (adenylate cyclase 3)
- GUK1 (guanylate kinase 1)
- A0A8I3P3A2
- APRT (adenine phosphoribosyltransferase)
- ADSS1 (adenylosuccinate synthase 1)
- LOC100855425 (ATP synthase subunit g, mitochondrial-like)
- A0A8I3NTN5
- LOC102156885 (ATP synthase subunit g, mitochondrial-like)
- LOC102156116 (nucleoside diphosphate kinase A-like)
- LOC119867101 (ATP synthase subunit alpha, mitochondrial-like)
- GUCY1A2 (guanylate cyclase 1 soluble subunit alpha 2)
- A0A8I3N0R2
- AMPD2 (adenosine monophosphate deaminase 2)
- NME1 (non-metastatic cells 1, protein (NM23A) expressed in)
- A0A8I3RZC5
- A0A8I3P208
- LOC102157398 (GTP:AMP phosphotransferase AK3, mitochondrial-like)
- HPRT1 (hypoxanthine phosphoribosyltransferase 1)
- PFAS (phosphoribosylformylglycinamidine synthase)
- ATP8 (ATP synthase F0 subunit 8)
- A0A8I3MKT0
- STOML2 (stomatin like 2)
- LOC608048 (ATP synthase subunit f, mitochondrial-like)
- GUCY2F (guanylate cyclase 2F, retinal)
- ADA (adenosine deaminase)
- ATP5MC2 (ATP synthase membrane subunit c locus 2)
- GART (phosphoribosylglycinamide formyltransferase, phosphoribosylglycinamide synthetase, phosphoribosylaminoimidazole synthetase)
- LOC100683222 (ATP synthase subunit e, mitochondrial-like)
- NME7 (NME/NM23 family member 7)
- LOC102151128 (nucleoside diphosphate kinase, mitochondrial-like)
- ATP5ME (ATP synthase membrane subunit e)
- PRTFDC1 (phosphoribosyl transferase domain containing 1)
- NME4 (NME/NM23 nucleoside diphosphate kinase 4)
- A0A8I3NGE7
- LOC102151342 (ATP synthase subunit d, mitochondrial-like)
- NPPB (natriuretic peptide B)
- LOC102155863 (nucleoside diphosphate kinase A-like)
- ADSS2 (adenylosuccinate synthase 2)
- ADCY9 (adenylate cyclase 9)
- A0A8I3PC93
- A0A8I3PUD1
- A0A8I3N496
- ADCY1 (adenylate cyclase 1)
- NPR2 (natriuretic peptide receptor 2)
- ADCY4 (adenylate cyclase 4)
- PAPSS1 (3'-phosphoadenosine 5'-phosphosulfate synthase 1)
- ATP5PO (ATP synthase peripheral stalk subunit OSCP)
- NPR1 (natriuretic peptide receptor 1)
- A0A8I3NUP2
- GUCY2C (guanylate cyclase 2C)
- A0A8I3N5P6
- NPPA (natriuretic peptide A)
- PAICS (phosphoribosylaminoimidazole carboxylase and phosphoribosylaminoimidazolesuccinocarboxamide synthase)
- A0A8I3S4V2
- GUCY1A1 (guanylate cyclase 1 soluble subunit alpha 1)
- A0A8I3PI79
- IMPDH1 (inosine monophosphate dehydrogenase 1)
- AK2 (adenylate kinase 2)
- GUCY2D (guanylate cyclase 2D, retinal)
- LOC482600 (ATP synthase subunit d, mitochondrial-like)
- LOC102154372 (ATP synthase F(0) complex subunit C2, mitochondrial-like)
- LOC119866701 (ATP synthase subunit g, mitochondrial-like)
- ADCY10 (adenylate cyclase 10)
- MIMS2 (mitochondrial inner membrane scaffold 2)
- A0A8I3N318
- A0A8I3RTP7
- A0A8I3RYY3
- A0A8I3P9E7
- NME9 (NME/NM23 family member 9)
- A0A8I3RZX0
- A0A8I3PM93
- IMPDH2 (inosine monophosphate dehydrogenase 2)
- A0A8I3S1H3
- A0A8I3NQ83
- LOC102154486 (ATP synthase subunit g, mitochondrial-like)
- E2RHH8
- AMPD1 (adenosine monophosphate deaminase 1)
- A0A8I3NB76
- A0A8I3QA49
- A0A8I3Q3V2
- NME2 (non-metastatic cells 2, protein (NM23B) expressed in)
- A0A8I3P5G0
- ADCY6 (adenylate cyclase 6)
- GUCY1B1 (guanylate cyclase 1 soluble subunit beta 1)
- ATP5MC3 (ATP synthase membrane subunit c locus 3)
- A0A8I3RUV0
- A0A8I3PXG0
- ATP5MG (ATP synthase membrane subunit g)
- ATP5F1E (ATP synthase F1 subunit epsilon)
- ADCY2 (adenylate cyclase 2)
- A0A8I3PX73
- LOC610725 (ATP synthase F(0) complex subunit C1, mitochondrial-like)
- ADCY8 (adenylate cyclase 8)
- A0A8I3NZZ6
- A0A8I3PYV1
- ATP5F1C (ATP synthase F1 subunit gamma)
- AMPD3 (adenosine monophosphate deaminase 3)
- ADCY5 (adenylate cyclase 5)
- A0A8I3PFP3
- ATIC (5-aminoimidazole-4-carboxamide ribonucleotide formyltransferase/IMP cyclohydrolase)
- ATP5F1A (ATP synthase F1 subunit alpha)
- ATP5F1B (ATP synthase F1 subunit beta)
- COX11 (cytochrome c oxidase copper chaperone COX11)
- A0A8I3MA15
- A0A8I3PSY6
- NPPC (natriuretic peptide C)
- A0A8I3Q3L5
- AK3 (adenylate kinase 3)
- AK1 (adenylate kinase 1)
- A0A8I3SBB6
- A0A8I3RXW2
- GMPS (guanine monophosphate synthase)
- LOC119872230 (ATP synthase F(0) complex subunit B1, mitochondrial)
- ATP5PF (ATP synthase peripheral stalk subunit F6)
- PPAT (phosphoribosyl pyrophosphate amidotransferase)
- NME5 (NME/NM23 family member 5)
- A0A8I3NYX1
- ADCY7 (adenylate cyclase 7)
- ATP5MC1 (ATP synthase membrane subunit c locus 1)
- LOC100685007 (ATP synthase F(0) complex subunit C3, mitochondrial-like)
- NUDT2 (nudix hydrolase 2)
- AK4 (adenylate kinase 4)
- ADK (adenosine kinase)
- PAPSS2 (3'-phosphoadenosine 5'-phosphosulfate synthase 2)
- LOC483943 (nucleoside diphosphate kinase A-like)
- ATP6 (ATP synthase F0 subunit 6)
